Organism: Gallus gallus
Source: Gene Ontology annotations
Aspect: molecular function
Evidence codes: IBA biological aspect of ancestor; IEA electronic annotation

Genes annotated directly (3):
- IMP4 (IMP4 homolog, U3 small nucleolar ribonucleoprotein): enables, IEA; IBA
- RPF1 (ribosome production factor 1 homolog): enables, IEA; IBA
- PTRF (polymerase I and transcript release factor): enables, IBA; IEA

GO term: rRNA primary transcript binding
Binding to an unprocessed ribosomal RNA transcript.
Identifier: GO:0042134
Synonyms: pre-rRNA binding
Parent terms: is a rRNA binding
